# Neuronal loss in the cerebral cortex

Organism: Homo sapiens
Source: DisGeNET, all sources
Class: Finding

Score 0.1 to 0.3 (8):
FUS, PC, VCP, SQSTM1, TARDBP, TBK1, C9orf72, CHCHD10

UMLS: C1849485
